Organism: Aspergillus nidulans FGSC A4
Source: Gene Ontology annotations
Aspect: cellular component
Evidence codes: IBA biological aspect of ancestor

Genes annotated directly (1):
- ANIA_05735 (uncharacterized protein): is active in, IBA

Further genes annotated to more specific terms (1):
ANIA_06868

GO term: microtubule organizing center attachment site
A region of the nuclear envelope to which a microtubule organizing center (MTOC) attaches; protein complexes embedded in the nuclear envelope mediate direct or indirect linkages between the microtubule cytoskeleton and the nuclear envelope.
Identifier: GO:0034992
Synonyms: MAS; microtubule organising centre attachment site; MTOC attachment site
Parent terms: is a cellular anatomical structure; part of nuclear envelope
Child terms with annotated genes: meiotic nuclear membrane microtubule tethering complex (1)
